microRNA set: Slc23a1
Species: Mus musculus
Database: miEAA, miRTarBase mature

microRNAs (15):
mmu-miR-129-1-3p, mmu-miR-129-2-3p, mmu-miR-129-5p, mmu-miR-1896, mmu-miR-290a-5p, mmu-miR-292a-5p, mmu-miR-3064-5p, mmu-miR-3085-3p, mmu-miR-3087-3p, mmu-miR-3110-5p, mmu-miR-3470b, mmu-miR-3473d, mmu-miR-5125, mmu-miR-674-5p, mmu-miR-876-5p
